acetylglutamate kinase activity
Dictyostelium discoideum, Gene Ontology annotations

Catalysis of the reaction: ATP + N-acetyl-L-glutamate = ADP + N-acetyl-L-glutamate-5-phosphate.

Identifier: GO:0003991
Parent terms: is a kinase activity; is a phosphotransferase activity, carboxyl group as acceptor
Aspect: molecular function
Evidence codes: IBA biological aspect of ancestor; IEA electronic annotation; ISS sequence or structural similarity

Genes annotated directly (2):
- argC (N-acetyl-gamma-glutamyl-phosphate reductase): enables, IEA; ISS; IBA
- argB (N-acetylglutamate kinase): enables, IBA
